microRNA set: Map2k7
Species: Mus musculus
Database: miEAA, miRTarBase mature

microRNAs (6):
- mmu-miR-1197-3p
- mmu-miR-1224-5p
- mmu-miR-125b-5p
- mmu-miR-329-3p
- mmu-miR-338-5p
- mmu-miR-362-3p
